Compound: phentolamine
Species: Homo sapiens
Database: DSigDB
Evidence: approved drug, PubChem bioassay activity

Targets (16):
- ADRA1A (adrenoceptor alpha 1A): Ki 0.00412 uM
- ADRA1B (adrenoceptor alpha 1B): Ki 0.0474 uM
- ADRA1D (adrenoceptor alpha 1D): Ki 0.0194 uM; IC50 0.022 uM
- ADRA2A (adrenoceptor alpha 2A): IC50 0.006 uM; Ki 0.0559 uM
- ADRA2B (adrenoceptor alpha 2B): Ki 0.0076 uM; IC50 0.018 uM; Ki 0.048 uM
- ADRA2C (adrenoceptor alpha 2C): Ki 0.0084 uM; Ki 0.0803 uM; IC50 0.11 uM
- CYP2C19 (cytochrome P450 family 2 subfamily C member 19)
- CYP2D6 (cytochrome P450 family 2 subfamily D member 6 (gene/pseudogene)): Potency 0.7943 uM; IC50 10.0 uM
- ESR2 (estrogen receptor 2)
- HTR1A (5-hydroxytryptamine receptor 1A)
- HTR1E (5-hydroxytryptamine receptor 1E)
- HTR2A (5-hydroxytryptamine receptor 2A): IC50 0.359 uM
- HTR2B (5-hydroxytryptamine receptor 2B): IC50 3.807 uM
- HTR2C (5-hydroxytryptamine receptor 2C): IC50 0.396 uM
- KCNH2 (potassium voltage-gated channel subfamily H member 2): IC50 20.0763 uM
- NISCH (nischarin): Ki 0.0114 uM
